Organism: Mus musculus
Source: miEAA, miRPathDB GO Biological process mature

microRNAs (1):
mmu-miR-501-5p

microRNA set: negative regulation of stem cell population maintenance
